Organism: Homo sapiens
Source: miEAA, MNDR precursor

microRNAs (12):
hsa-mir-1184-1, hsa-mir-124-2, hsa-mir-124-3, hsa-mir-151a, hsa-mir-1972-1, hsa-mir-203a, hsa-mir-371a, hsa-mir-451a, hsa-mir-486-1, hsa-mir-509-1, hsa-mir-663a, hsa-mir-664a

microRNA set: Head and Neck Neoplasms
